nauplius
Homo sapiens, Harmonizome dataset TISSUES Text-mining Tissue Protein Expression Evidence Scores

A crustacean larva in usually the first stage after leaving the egg and with three pairs of appendages, a median eye, and little or no segmentation. (BRENDA Tissue and Enzyme Source Ontology, BTO_0000915)

Set type: tissue
Association: protein-tissue associations from automated text-mining of biomedical literature
Measurement: association by text-mining

Genes (62):
- NUBPL (NUBP iron-sulfur cluster assembly factor, mitochondrial)
- PIGY (phosphatidylinositol glycan anchor biosynthesis class Y)
- BAP1 (BRCA1 associated deubiquitinase 1)
- EPRS1 (glutamyl-prolyl-tRNA synthetase 1)
- CTRB2 (chymotrypsinogen B2)
- CTRB1 (chymotrypsinogen B1)
- DDX5 (DEAD-box helicase 5)
- MORF4 (mortality factor 4 (pseudogene))
- STK25 (serine/threonine kinase 25)
- PRPS2 (phosphoribosyl pyrophosphate synthetase 2)
- LRG1 (leucine rich alpha-2-glycoprotein 1)
- FUCA1 (alpha-L-fucosidase 1)
- MKKS (MKKS centrosomal shuttling protein)
- COX8A (cytochrome c oxidase subunit 8A)
- PRPS1 (phosphoribosyl pyrophosphate synthetase 1)
- ADSL (adenylosuccinate lyase)
- NR2C2 (nuclear receptor subfamily 2 group C member 2)
- LST1 (leukocyte specific transcript 1)
- ITM2B (integral membrane protein 2B)
- ETFA (electron transfer flavoprotein subunit alpha)
- PLK2 (polo like kinase 2)
- DNAH8 (dynein axonemal heavy chain 8)
- RRM2 (ribonucleotide reductase regulatory subunit M2)
- ARTN (artemin)
- SLK (STE20 like kinase)
- TUBA1A (tubulin alpha 1a)
- HPGDS (hematopoietic prostaglandin D synthase)
- MDH1 (malate dehydrogenase 1)
- MDH2 (malate dehydrogenase 2)
- SRR (serine racemase)
- SRPX2 (sushi repeat containing protein X-linked 2)
- C1R (complement C1r)
- PRSS1 (serine protease 1)
- LAP3 (leucine aminopeptidase 3)
- MAP2K3 (mitogen-activated protein kinase kinase 3)
- APRT (adenine phosphoribosyltransferase)
- SARS1 (seryl-tRNA synthetase 1)
- EEF1A1 (eukaryotic translation elongation factor 1 alpha 1)
- FBXO17 (F-box protein 17)
- PLK1 (polo like kinase 1)
- GSTA3 (glutathione S-transferase alpha 3)
- GSTA4 (glutathione S-transferase alpha 4)
- GSTA2 (glutathione S-transferase alpha 2)
- CSN1S1 (casein alpha s1)
- GSTA1 (glutathione S-transferase alpha 1)
- SLC25A16 (solute carrier family 25 member 16)
- PHB2 (prohibitin 2)
- HAND1 (heart and neural crest derivatives expressed 1)
- XRCC6 (X-ray repair cross complementing 6)
- MGAM (maltase-glucoamylase)
- EEF2 (eukaryotic translation elongation factor 2)
- ACHE (acetylcholinesterase (Yt blood group))
- BCS1L (BCS1 ubiquinol-cytochrome c reductase complex chaperone)
- PRDX5 (peroxiredoxin 5)
- TSKU (tsukushi, small leucine rich proteoglycan)
- SRF (serum response factor)
- PRKDC (protein kinase, DNA-activated, catalytic subunit)
- HPRT1 (hypoxanthine phosphoribosyltransferase 1)
- BCHE (butyrylcholinesterase)
- MGP (matrix Gla protein)
- FST (follistatin)
- MYLK (myosin light chain kinase)
